Set: H3K36me3_kidney epithelial cell_hg19_1
Species: Homo sapiens
Database: Harmonizome dataset ENCODE Transcription Factor Binding Site Profiles
Set type: transcription factor binding site profile
Association: gene-transcription factor binding site profile associations by binding of transcription factor near transcription start site of gene in cell line
Measurement: transcription factor DNA-binding by ChIP-seq

Genes (557):
AARS2, ABHD11, ABT1, ACTB, ACTG1, ADAMTS13, ADPRS, AGER, ANKRD30BL, AP1G2, AP3M2, APEX1, ARF1, ARL4C, ARMCX3, ATF4, ATF5, ATG13, ATXN7L3B, AURKAIP1, AURKAP1, AXL, BACC1, BCL2L2, BCL2L2-PABPN1,
BRD1, BTBD19, C10orf95, C11orf68, C18ORF21, C9orf43, CALR, CBY3, CCDC106, CCN1, CCN2, CD2BP2, CD68, CDC27, CDK9, CDKN1B, CDKN2AIP, CENPB, CEP43, CFAP126, CFL1, CFLAR-AS1, CHCHD4, CHMP2A, CIRBP-AS1,
CMTM8, CNKSR3, CNTF, CRAMP1, CSAD, CSNK1A1, CSNK1D, CYC1, CYTH2, DBI, DDAH2, DDIT4, DDX28, DDX51, DDX56, DELE1, DEPDC1, DGCR11, DNAJB12, DNAJB2, DNAJC14, DQX1, DRAP1, DSE, DUS2,
DVL2, DYNLT4, EBLN2, EEF1A1, EEF2, EHD4, EIF1, EIF3F, EIF4A2, ELF3, ELMO3, ELOB, ERCC3, EXOC7, EXOSC3, EXOSC9, FAM120B, FAM174C, FAU, FBRS, FBXO22-AS1, FCER1G, FOS, FTH1, FZD2,
GABRR2, GADD45B, GAS5, GFUS, GMNN, GPAA1, GPR137, GPR151, GPS2, GPX1, GRAMD2A, GSTO2, H3-3B, HARBI1, HCFC1R1, HDHD3, HEXB, HIGD1C, HLA-E, HMGN2, HNRNPA1, HNRNPA1P10, HOXA9, HOXB6, HSP90AB1,
HSP90AB4P, HSPA8, HYOU1, ID2, IFITM3, IFNE, IL10, IL4I1, INPP5E, IQCN, IRF1, IRF2BP2, JMJD8, JUND, KAT5, KDM6B, KRT10-AS1, KRT18, KRT8, KRTCAP3, LAG3, LAT, LCMT2, LENG9, LINC00273,
LINC03124, LOC100129931, LOC100289511, LOC100506548, LOC100506713, LOC388692, LOC440600, LOC646862, LRATD2, LRRC23, LSM4, MAPDA, MARCKSL1, MCL1, MEAF6, MED10, METRN, MGC16142, MIR1229, MIR1238, MIR1248, MIR125A, MIR1282, MIR1292, MIR1306,
MIR135B, MIR144, MIR1469, MIR146A, MIR150, MIR1539, MIR17, MIR18A, MIR195, MIR19A, MIR19B1, MIR20A, MIR21, MIR22, MIR221, MIR222, MIR26B, MIR2861, MIR3064, MIR3187, MIR3188, MIR3189, MIR3190, MIR3191, MIR324,
MIR328, MIR331, MIR33A, MIR3618, MIR3620, MIR3648-1, MIR3658, MIR3685, MIR3687-1, MIR3918, MIR3926-1, MIR3926-2, MIR3939, MIR4263, MIR4273, MIR4482, MIR4517, MIR451A, MIR451B, MIR4531, MIR4647, MIR4653, MIR4658, MIR4685, MIR4700,
MIR4701, MIR4721, MIR4732, MIR4745, MIR4747, MIR4784, MIR497, MIR5047, MIR631, MIR663A, MIR663B, MIR92A1, MIRLET7A1, MIRLET7D, MIRLET7F1, MKI67, MLF2, MLLT10P1, MRGBP, MRPL24, MRPL49, MRPL50, MT1A, MTCL2, MYPOP,
NAXE, NCS1, NDUFA7, NEAT1, NFKBIA, NHERF4, NKIRAS1, NME4, NOC4L, NOL6, NOP14-AS1, NOP56, NPPA-AS1, NRN1L, NSUN2, NUCLEOLIN, OSGEP, OVCA2, OXA1L, PATZ1, PGM3, PHB1, PHF1, PHLDA1, PIAS3,
PLEKHG2, PLIN2, PLK2, PLK3, PNMA8A, PODNL1, POLE3, POLR1C, POLR2H, PPCS, PPDPF, PPIA, PPP1CA, PPP1R15A, PRMT5, PSMB4, PTPRCAP, PTPRJ, PUS1, PYCR2, QRFP, RAB3D, RABL6, RAN, RBM12B-AS1,
RBM15, RBM15B, RBM5-AS1, RELA, RHOB, RIC8A, RIN3, RING1, RNASEK, RNASEK-C17orf49, RNF181, RPL10A, RPL11, RPL13, RPL14, RPL15, RPL17, RPL17-C18orf32, RPL18, RPL19, RPL23, RPL23AP32, RPL28, RPL29, RPL3,
RPL35, RPL37A, RPL38, RPL8, RPLP0, RPRD1B, RPS11, RPS13, RPS14, RPS19, RPS19BP1, RPS2, RPS23, RPS28, RPS29, RPS8, RPS9, RWDD3, SCARNA27, SCARNA5, SCD, SDF2L1, SIKE1, SLC12A4, SLC27A3,
SLC43A3, SLC50A1, SLC9A3-OT1, SNHG14, SNHG15, SNHG29, SNHG32, SNHG7, SNHG9, SNORA10, SNORA13, SNORA17A, SNORA17B, SNORA21, SNORA25, SNORA28, SNORA30, SNORA31, SNORA32, SNORA33, SNORA4, SNORA41, SNORA48, SNORA51, SNORA52,
SNORA56, SNORA5A, SNORA5B, SNORA5C, SNORA6, SNORA62, SNORA63, SNORA64, SNORA66, SNORA67, SNORA68, SNORA69, SNORA70, SNORA75, SNORA77, SNORA78, SNORA81, SNORA9, SNORD10, SNORD100, SNORD105, SNORD105B, SNORD110, SNORD117, SNORD119,
SNORD12, SNORD123, SNORD124, SNORD12B, SNORD12C, SNORD139, SNORD15A, SNORD15B, SNORD19, SNORD19B, SNORD2, SNORD20, SNORD21, SNORD22, SNORD23, SNORD25, SNORD26, SNORD27, SNORD28, SNORD29, SNORD30, SNORD31, SNORD32A, SNORD33, SNORD34,
SNORD35A, SNORD35B, SNORD37, SNORD38A, SNORD38B, SNORD42A, SNORD43, SNORD44, SNORD46, SNORD47, SNORD48, SNORD49A, SNORD49B, SNORD4B, SNORD50A, SNORD50B, SNORD51, SNORD52, SNORD54, SNORD55, SNORD56, SNORD57, SNORD58A, SNORD58B, SNORD58C,
SNORD60, SNORD63, SNORD65, SNORD68, SNORD72, SNORD73A, SNORD74, SNORD75, SNORD76, SNORD77, SNORD78, SNORD79, SNORD80, SNORD81, SNORD82, SNORD83A, SNORD83B, SNORD86, SNORD88A, SNORD88B, SNORD90, SNORD95, SNORD96A, SNORD97, SNRPD2P2,
SNX16, SP4, SPACA6, SPHK2, SPMIP6, SPRED3, SPRYD4, SPSB2, SRD5A1, SRRT, SRSF1, SRSF5, STOML2, STON2, TARDBP, TEFM, TERF2, TEX22, THBS1, THOC6, TIMM22, TINF2, TLCD1, TLCD2, TMED10P1,
TMED4, TMEM141, TMEM198B, TMEM43, TMEM88, TMEM98, TMSB10, TOR4A, TPM1, TRAK1, TRAPPC14, TRAPPC2L, TRIM56, TSC22D1, TSPYL1, TSPYL5, TSSC4, TSTD1, TTI1, TUBB2B, TUBB4B, TUBB6, TUBGCP6, TUFM, TXNIP,
UBA52, UBC, UBE2C, UBE2QL1, UBE2S, UBXN1, UCP2, UFM1, UFSP1, UNC119, UROD, VPS18, WDR55, YIPF3, ZBTB20-AS1, ZBTB37, ZFP28, ZFP82, ZMYND10, ZNF189, ZNF195, ZNF211, ZNF217, ZNF281, ZNF34,
ZNF354C, ZNF397, ZNF503-AS2, ZNF558, ZNF581, ZNF740, ZYX
